glycyl-tRNA aminoacylation
Drosophila melanogaster, Gene Ontology annotations

The process of coupling glycine to glycyl-tRNA, catalyzed by glycyl-tRNA synthetase. The glycyll-tRNA synthetase is a class-II synthetase. The activated amino acid is transferred to the 3'-OH group of a glycine-accepting tRNA.

Identifier: GO:0006426
Parent terms: is a tRNA aminoacylation for protein translation
Child terms with annotated genes: mitochondrial glycyl-tRNA aminoacylation (1)
Aspect: biological process
Evidence codes: IEA electronic annotation; TAS traceable author statement

Genes annotated directly (1):
- GlyRS (Glycyl-tRNA synthetase): involved in, TAS PMID:26761199; IEA
